Colon Carcinoma
Homo sapiens, Enrichr library DisGeNET

Set type: genes associated with a disease
Resource: https://www.disgenet.org

Genes (2090):
MARCHF2, MARCHF8, AAGAB, AATF, ABCA1, ABCB1, ABCB5, ABCB6, ABCC1, ABCC3, ABCG2, ABI3, ACACA, ACE, ACKR3, ACP1, ACP3, ACSBG1, ACSL4, ACTB, ACTG1, ACVR2A, ADAM15, ADAM17, ADAM9,
ADAMTS12, ADAMTS15, ADAMTSL3, ADIPOQ, ADIPOR1, ADIPOR2, ADM, ADORA2B, AFDN, AFP, AGER, AGGF1, AGO2, AHCY, AHR, AHSA1, AHSA2P, AHSG, AIFM1, AIM2, AIMP1, AIMP2, AKAP10, AKAP4, AKR1B1,
AKR1B10, AKT1, AKT2, ALB, ALCAM, ALDH1B1, ALOX15, ALOX5, ALPG, ALPI, ALPP, ALX4, AMHR2, AMOTL2, AMPD3, ANG, ANGPT1, ANGPT2, ANOS1, ANPEP, ANTXR1, ANXA10, ANXA2, ANXA5, ANXA6,
AOC4P, APAF1, APC, APC2, APCDD1, APEX1, APOA1, APOBEC1, APOE, APP, APRT, AQP1, AQP5, AR, ARC, AREG, ARHGAP24, ARHGEF17, ARHGEF28, ARHGEF7, ARID3A, ARMC8, ARNT, ARSA, ASCC1,
ASCL2, ASPH, ASRGL1, ATAD3A, ATF3, ATHS, ATM, ATN1, ATOH1, ATP2A3, ATP2B2, ATP2B3, ATP2B4, ATP7A, ATR, ATRNL1, AURKA, AURKB, AVP, AXIN1, AXIN2, AZGP1, B2M, B3GALT5, B3GNT6,
B3GNT7, B3GNT8, B4GALNT1, B4GALNT3, BAAT, BACE2, BAG1, BAG3, BAMBI, BARD1, BAX, BBC3, BBS2, BCAM, BCAR1, BCHE, BCL10, BCL2, BCL2L1, BCL2L11, BCL2L12, BCL2L2, BCL9, BCLAF1, BCO1,
BDNF, BECN1, BGLAP, BGN, BHLHE22, BHLHE40, BIN1, BIRC2, BIRC3, BIRC5, BIRC6, BIRC7, BLNK, BMAL2, BMF, BMI1, BMP1, BMP2, BMP4, BMPR1A, BMPR2, BNIP3, BNIP3L, BRAF, BRCA1,
BRCA2, BRCA3, BRD4, BRIP1, BSG, BUB1, BUB1B, C19orf48P, C1GALT1, CA1, CA13, CA2, CA8, CA9, CABLES1, CACYBP, CALB2, CALCA, CALD1, CALM1, CALM2, CALM3, CALR, CALU, CAP1,
CAPN10, CARD8, CASK, CASP1, CASP10, CASP14, CASP2, CASP3, CASP6, CASP8, CASP9, CASR, CAST, CAT, CAV1, CBFA2T2, CBLL2, CBR1, CBS, CBX1, CBX3, CBX5, CBX7, CCAR1, CCAT1,
CCAT2, CCDC66, CCDC83, CCDC88A, CCK, CCKBR, CCL17, CCL2, CCL21, CCL27, CCL5, CCL7, CCN1, CCN4, CCNA2, CCNB1, CCNC, CCND1, CCNDBP1, CCNE2, CCNH, CCR1, CCR5, CCR7, CD151,
CD160, CD226, CD248, CD274, CD276, CD28, CD36, CD40, CD40LG, CD44, CD47, CD55, CD63, CD80, CD82, CD9, CDC25A, CDC25C, CDC37, CDC42, CDCP1, CDH1, CDH11, CDH17, CDH2,
CDHR2, CDK1, CDK2, CDK20, CDK4, CDK5, CDK5RAP3, CDK6, CDK8, CDKL1, CDKN1A, CDKN1B, CDKN1C, CDKN2A, CDKN3, CDX1, CDX2, CEACAM1, CEACAM3, CEACAM4, CEACAM5, CEACAM6, CEACAM7, CEBPA, CEBPB,
CEBPZ, CELF2, CEMIP, CERS4, CERS5, CERS6, CES2, CETN1, CFH, CFL1, CFLAR, CFP, CFTR, CHAF1A, CHAT, CHD7, CHDH, CHEK1, CHEK2, CHFR, CHI3L1, CHKA, CHL1, CHP1, CHPT1,
CHRM3, CHRNA4, CIB1, CILK1, CIP2A, CIRBP, CISH, CITED2, CKAP4, CKB, CLCN4, CLDN1, CLDN11, CLDN2, CLDN3, CLDN7, CLEC3B, CLIC1, CLN3, CLOCK, CLPTM1L, CLU, CNNM4, CNR1, COL11A2,
COL18A1, COL2A1, COL4A3, COL4A6, COLCA1, COMMD3-BMI1, COMP, COMT, COPS6, CORO1A, CORO2A, COX5A, COX8A, CP, CPOX, CPQ, CRAT, CREB1, CREBBP, CREM, CRIPTO, CRIPTO3, CRISP2, CRISPLD2, CRK,
CRP, CRY1, CRY2, CRYZ, CSE1L, CSF1, CSF1R, CSF2, CSF3, CSGALNACT1, CSK, CSNK1A1, CSNK2A1, CSRP1, CST1, CST5, CTAA1, CTCF, CTCFL, CTH, CTHRC1, CTNNA1, CTNNB1, CTNND1, CTSB,
CTSD, CTSE, CTTN, CUEDC2, CUL3, CUL4A, CWC22, CXADR, CXCL1, CXCL10, CXCL12, CXCL13, CXCL17, CXCL2, CXCL3, CXCL8, CXCR1, CXCR2, CXCR3, CXCR4, CXCR5, CXXC4, CYBB, CYFIP2, CYP1A1,
CYP1A2, CYP24A1, CYP27B1, CYP2A6, CYP2B6, CYP2D6, CYP2E1, CYP2R1, CYP2W1, CYP3A4, CYP4F3, CYP4V2, CYP7A1, CYSLTR1, CYSLTR2, DACOR1, DACT1, DACT2, DAG1, DCAF1, DCC, DCLK1, DCN, DCTN6, DDB2,
DDIT3, DDX17, DDX21, DDX5, DDX53, DECR1, DEFB103A, DEFB103B, DEFB104A, DEFB104B, DEFB4A, DEFB4B, DEK, DESI2, DGKZ, DHCR7, DHDDS, DHFR, DHX32, DHX36, DIABLO, DIAPH1, DICER1, DIXDC1, DKK1,
DKK3, DKK4, DLC1, DLD, DLEC1, DLL1, DLL4, DMBT1, DNAH8, DNAJB8, DNASE1, DNLZ, DNM2, DNMT1, DNMT3B, DPEP1, DPP4, DPPA4, DPYD, DPYS, DPYSL2, DRG1, DSC2, DSG2, DSP,
DSTN, DTL, DTYMK, DUSP11, DUSP2, DVL2, DYRK1B, E2F1, E2F4, EBP, EDIL3, EDN1, EDN2, EDN3, EED, EEF1A1, EEF1A2, EEF1B2P2, EEF2K, EFNA1, EFNB2, EGF, EGFR, EGR1, EIF2AK3,
EIF2S1, EIF3M, EIF4E, EIF4EBP1, EIF4H, EIF5A, ELANE, ELAVL1, ELK1, EME1, ENC1, ENDOG, ENG, ENO1, ENPP2, ENPP7, EP300, EPAS1, EPCAM, EPHA1, EPHA2, EPHA3, EPHA7, EPHA8, EPHB2,
EPHB3, EPHB4, EPHB6, EPHX1, EPS8, EPX, ERBB2, ERBB3, ERBB4, ERCC1, ERCC2, EREG, ERN1, ERVV-1, ESR1, ESR2, ESRP1, ESRRA, ESRRB, ETS1, ETS2, ETV4, EYA4, EZH2, EZR,
F2R, F2RL1, F2RL3, F3, F7, FABP6, FAM3B, FANCC, FAP, FAS, FASLG, FASN, FBLN1, FBN2, FBP1, FBXW11, FBXW7, FCGR3A, FDXR, FECH, FEM1B, FER1L4, FERMT1, FERMT2, FERMT3,
FGF1, FGF18, FGF19, FGF2, FGF3, FGF7, FGF9, FGFR2, FGFR3, FGFR4, FHIT, FHL1, FHL2, FJX1, FKBP4, FLCN, FLI1, FLT1, FLT3LG, FLT4, FN1, FOS, FOSB, FOSL1, FOXA2,
FOXM1, FOXO1, FOXO3, FOXO4, FOXP3, FPGS, FPR2, FRA16D, FSCN1, FSD1, FSD1L, FSTL1, FTH1, FUT1, FUT2, FUT3, FUT4, FUT5, FUT6, FUT7, FUT9, FXN, FZD1, FZD5, FZD7,
FZR1, GABPA, GABRA1, GADD45A, GADD45B, GAEC1, GAL, GAPDH, GAST, GATA4, GATA5, GATA6, GATAD2B, GATD3, GATD3B, GC, GCG, GCLC, GCNT1, GCNT2, GCNT3, GDE1, GDF15, GDNF, GEMIN2,
GH1, GHR, GHSR, GINS1, GIT1, GJA1, GJB1, GLB1, GLI1, GLI2, GLI3, GLO1, GLP2R, GLRX3, GLS, GLS2, GLYAT, GMDS, GMNN, GNAI2, GNAS, GNB5, GNE, GPA33, GPI,
GPR55, GPRC5A, GPX1, GPX2, GPX3, GRAP2, GREM1, GRIN2A, GRK5, GRM3, GRP, GRPR, GSDME, GSEC, GSK3B, GSN, GSS, GSTK1, GSTM1, GSTM2, GSTP1, GSTT1, GTF2H3, GTF2H4, GUCA2A,
GUCA2B, GUCY2C, H2AX, H3-4, HACD1, HAMP, HAND1, HAPLN1, HARS1, HAS1, HAS3, HBD, HBEGF, HCA1, HCAR1, HCAR2, HCFC1, HCK, HCRT, HCRTR1, HDAC1, HDAC2, HDAC3, HDAC6, HDAC8,
HDAC9, HECW2, HES1, HES6, HEXB, HFE, HGF, HGS, HHIP, HIF1A, HINT1, HIP1, HIPK2, HK2, HLA-A, HLA-B, HLA-C, HLA-DOA, HLA-DRB1, HLA-E, HLA-G, HLTF, HM13, HMGA1, HMGA2,
HMGB1, HMGCR, HMGCS2, HMMR, HMOX1, HNF1A, HNF1A-AS1, HNF4A, HNRNPA1, HNRNPA1P10, HNRNPC, HNRNPDL, HNRNPF, HNRNPM, HOTAIR, HOXA4, HOXA9, HOXB-AS3, HOXB13, HOXB7, HPGD, HPGDS, HPP1, HPRT1, HPSE,
HRAS, HSD11B2, HSD17B2, HSD17B7, HSF1, HSP90AA1, HSP90AA2P, HSP90B1, HSPA1A, HSPA1B, HSPA4, HSPA5, HSPA8, HSPA9, HSPB1, HSPB2, HSPB3, HSPG2, HSR, HTC2, HYCC1, IAPP, ICAM1, ICOS, ICOSLG,
ID2, IDH1, IDO1, IER5L, IFI27, IFITM2, IFITM3, IFNA1, IFNA13, IFNB1, IFNG, IFNGR1, IFT38, IGF1, IGF1R, IGF2, IGF2-AS, IGF2BP1, IGFBP2, IGFBP3, IGFBP4, IGFBP5, IGFBP6, IGFBP7, IHH,
IL10, IL13, IL15, IL15RA, IL17A, IL17C, IL17D, IL17F, IL18, IL1A, IL1B, IL1R2, IL1RN, IL2, IL21, IL22, IL23A, IL23R, IL27, IL2RG, IL32, IL33, IL37, IL4, IL6,
IL6ST, ILK, IMMP1L, IMPA1, ING2, ING4, INPPL1, INSIG2, IQGAP1, IRF1, IRF2, IRF3, IRF5, IRF8, IRF9, IRS1, IRS2, IRX5, ISYNA1, ITGA3, ITGA4, ITGA5, ITGAM, ITGAX, ITGB3,
ITGB4, ITGB6, ITK, JAG1, JAK2, JAK3, JARID2, JAZF1, JMJD6, JUN, JUNB, JUND, KANK2, KAT2B, KAT5, KCMF1, KCNA3, KCND3, KCNH2, KDM1A, KDM3A, KDM4A, KDM4B, KDM4D, KDM6B,
KDR, KEAP1, KHDRBS1, KIF22, KIF2C, KISS1, KISS1R, KIT, KITLG, KL, KLF4, KLF5, KLHL27, KLK1, KLK14, KLK6, KLK7, KLRC4-KLRK1, KLRK1, KMT2D, KPNA2, KRAS, KRT18, KRT19, KRT20,
KRT23, KRT8, L1CAM, LAMA1, LAMC2, LAPTM4B, LBP, LBR, LBX1, LCK, LCN2, LCP1, LDHA, LDHB, LDLR, LEF1, LEP, LEPR, LGALS1, LGALS3, LGALS3BP, LGALS7, LGALS7B, LGALS9, LGR5,
LGR6, LIAT1, LIF, LIFR, LIG4, LILRB1, LIMD2, LIMS1, LIMS2, LIMS3, LIMS4, LIN28A, LIN28B, LINC01194, LLGL1, LMNA, LMNB1, LNPEP, LOC100507703, LOC101930123, LOC102723996, LOC107984148, LONP1, LOX, LOXL2,
LPA, LPAR1, LPAR2, LPAR3, LRATD1, LRP1, LRP1B, LRPPRC, LRRC59, LSR, LTB4R, LUM, LYPD4, MACC1, MACROH2A1, MAD1L1, MAD2L1, MAD2L2, MAGEE1, MAGI3, MAGT1, MAK16, MALAT1, MALL, MAML1,
MAP2K1, MAP2K2, MAP2K5, MAP2K7, MAP3K20, MAP3K21, MAP3K5, MAP3K7, MAP3K8, MAP4K1, MAPK1, MAPK12, MAPK14, MAPK3, MAPK7, MAPK8, MAPK9, MARCKS, MARCKSL1, MARK2, MAT2A, MATN1, MAX, MBD1, MBD2,
MBD4, MBL2, MBL3P, MC4R, MCAM, MCC, MCL1, MCM2, MCM7, MDK, MDM2, MDM4, ME1, MECOM, MED12, MED15, MEGF8, MEST, MET, METAP1D, MGAT5, MGLL, MGMT, MIA, MIA2,
MICA, MIF, MIP, MIR106A, MIR106B, MIR107, MIR126, MIR1288, MIR1290, MIR1299, MIR130A, MIR133B, MIR135B, MIR136, MIR137, MIR140, MIR141, MIR142, MIR143, MIR145, MIR146B, MIR147A, MIR149, MIR155, MIR17,
MIR17HG, MIR182, MIR186, MIR18A, MIR192, MIR193A, MIR195, MIR196B, MIR19A, MIR200A, MIR200B, MIR200C, MIR202, MIR203A, MIR20A, MIR21, MIR210, MIR214, MIR215, MIR22, MIR224, MIR23A, MIR23B, MIR25, MIR26A1,
MIR26B, MIR27A, MIR27B, MIR29B1, MIR29B2, MIR29C, MIR302A, MIR30A, MIR30C1, MIR30C2, MIR30D, MIR30E, MIR31, MIR320A, MIR324, MIR335, MIR338, MIR33A, MIR342, MIR345, MIR346, MIR34A, MIR34B, MIR34C, MIR362,
MIR363, MIR374A, MIR374B, MIR375, MIR424, MIR4262, MIR429, MIR451A, MIR483, MIR487B, MIR490, MIR492, MIR493, MIR494, MIR498, MIR502, MIR503, MIR504, MIR506, MIR551A, MIR570, MIR608, MIR612, MIR675, MIR6883,
MIR7-3HG, MIR885, MIR93, MIR938, MIR98, MITF, MKKS, MLH1, MLH3, MLXIP, MME, MMP1, MMP13, MMP14, MMP17, MMP2, MMP25, MMP3, MMP7, MMP9, MMRN1, MPG, MPHOSPH8, MPO, MPRIP,
MPZ, MRC1, MRE11, MROS, MRPL3, MS4A12, MS4A8, MSC, MSH2, MSH3, MSH6, MSI1, MSLN, MSN, MST1, MST1R, MT-CO1, MT-CO2, MT-CO3, MT1F, MT2A, MTA2, MTAP, MTCO2P12, MTDH,
MTG1, MTHFD1, MTHFR, MTOR, MTR, MTRR, MTX1, MUC1, MUC15, MUC2, MUC3A, MUC4, MUC5AC, MUC5B, MUL1, MUS81, MUTYH, MVP, MXD1, MXI1, MYB, MYBPC3, MYC, MYCBP, MYD88,
MYDGF, MYEOV, MYLIP, MYO1A, NAA40, NANOG, NAPEPLD, NAT1, NAT10, NAT2, NCAM1, NCOA3, NCOR2, NDC80, NDRG1, NDRG2, NECTIN4, NEDD4, NEDD9, NEK8, NELFE, NEMF, NEU3, NEUROD1, NF1,
NFATC1, NFATC2, NFE2L2, NFKB1, NFKB2, NFKBIA, NGB, NGF, NHERF2, NID1, NKX2-1, NLK, NLRP1, NLRP12, NLRX1, NME1, NME1-NME2, NME2, NME4, NME6, NME7, NME9, NMRAL2P, NOC2L, NOD2,
NOS2, NOTCH1, NOTCH2, NOX1, NOX4, NOXA1, NOXO1, NPHS1, NPM1, NQO1, NR0B1, NR0B2, NR1H2, NR1H4, NR1I2, NR1I3, NR2F2, NR2F6, NR3C1, NR3C2, NR4A1, NR4A2, NR5A1, NR5A2, NRAS,
NRCAM, NRIP1, NRP1, NRP2, NRSN1, NSUN2, NT5C2, NT5E, NTN1, NTNG1, NTRK1, NTRK2, NTS, NTSR1, NUAK1, NUCB2, NUCLEOLIN, NUDT1, NUP214, NUP43, OAS1, OBP2A, ODC1, OGA, OGG1,
OLFM4, ONECUT1, OPN1LW, ORC6, OSM, OSMR, P2RX5, PADI2, PAEP, PAG1, PAK1, PAK4, PAK5, PALD1, PALLD, PARG, PARP1, PAWR, PAX2, PBK, PBRM1, PCBD2, PCBP4, PCDHA@, PCLAF,
PCNA, PDCD4, PDCD6, PDE3B, PDGFC, PDGFRB, PDGFRL, PDIK1L, PDK4, PDLIM3, PDLIM4, PDLIM5, PDLIM7, PDPK1, PEBP1, PECAM1, PER1, PER2, PER3, PES1, PEX5, PF4, PFKFB3, PGAP3, PGF,
PGK1, PGPEP1, PHF20, PHF21B, PHLDA1, PHLDB2, PHLPP1, PIAS1, PIAS2, PIAS4, PIGR, PIK3CA, PIK3CB, PIK3CD, PIK3CG, PIK3R1, PIK3R2, PIM1, PIM2, PIM3, PIN1, PIP, PIWIL2, PKD2, PKD2L1,
PKM, PLA2G10, PLA2G1B, PLA2G2A, PLA2G2D, PLA2G3, PLA2G4A, PLA2G7, PLAA, PLAAT4, PLAC8, PLAT, PLAU, PLAUR, PLB1, PLCG1, PLD1, PLD2, PLG, PLK1, PLK4, PLS3, PLXDC1, PMEPA1, PMP22,
PMS2, PNO1, PNP, PODXL, POFUT3, POFUT4, POLB, POLD1, POLD3, POLDIP2, POPDC1, POTEF, POU2AF3, POU5F1, PPARA, PPARD, PPARG, PPARGC1A, PPARGC1B, PPBP, PPIB, PPIL1, PPM1H, PPOX, PPP1R12C,
PPP1R13B, PPP1R13L, PPP1R1A, PPP1R2C, PPP1R9B, PPP2R1B, PRAP1, PRB1, PRC1, PRDM2, PRDM5, PRDX1, PRDX2, PRDX3, PRDX5, PRF1, PRH1, PRH2, PRKAA1, PRKAA2, PRKAB1, PRKAR1A, PRKCA, PRKCB, PRKCD,
PRKCG, PRKCZ, PRKD1, PRKDC, PRKN, PRMT1, PRODH, PROM1, PROS1, PROX1, PRP4K, PRPF40A, PRPF6, PRRT1, PRRT2, PRSS1, PRSS22, PRSS55, PSD3, PSG2, PSIP1, PSMB6, PSMB8, PSMC6, PSMD10,
PSMD9, PTBP1, PTEN, PTGDS, PTGER1, PTGER3, PTGER4, PTGES, PTGIS, PTGS1, PTGS2, PTH, PTHLH, PTK2, PTK2B, PTK6, PTK7, PTN, PTP4A3, PTPA, PTPN1, PTPN11, PTPN12, PTPN13, PTPN3,
PTPN6, PTPRA, PTPRG, PTPRJ, PTPRM, PTTG1, PUF60, PVT1, PWAR1, PWAR4, PXN, PYCARD, QRSL1, QTGAL, QTRT1, RAB25, RABGEF1, RAC1, RAC2, RACK1, RAD17, RAD21, RAD50, RAD51, RAD54B,
RAET1E, RAF1, RAG1, RAG2, RALBP1, RAN, RANBP1, RANBP2, RANBP3, RAP1A, RAP1GAP, RAPH1, RARB, RARRES1, RASA1, RASA2, RB1, RBBP6, RBM14, RBM14-RBM4, RBM3, RBM38, RBMS3, RCOR1, RDX,
RECK, REEP5, REEP6, REG3A, REG4, RELN, REN, RET, RETN, RETREG1, REV3L, RFTN1, RGCC, RGS10, RGS19, RHBDF1, RHOA, RHOBTB1, RIGI, RIMS2, RIN1, RIOK1, RIOX2, RIPK1, RIPK3,
RMC1, RMDN1, RMDN2, RMDN3, RNASE3, RNF14, RNF19A, RNF43, RNU1-4, ROCK2, ROR2, RORA, ROS1, RPE65, RPL29, RPL37, RPLP0, RPLP1, RPS18, RPS19, RPS20, RPS27A, RPS29, RPS6KA1, RPS6KA2,
RPS6KA3, RPS6KA5, RPS6KA6, RPS6KB1, RPSA, RRAD, RRM1, RRM2B, RSF1, RSPO1, RTL10, RUNX1, RUNX1T1, RUNX2, RUNX3, RUVBL1, RUVBL2, RXRA, RXRG, S100A4, S100A6, S100P, SAA1, SAC3D1, SAG,
SALL1, SAMD9, SAMHD1, SARS1, SASH1, SASH3, SAT1, SATB1, SATB2, SCAF1, SCAF11, SCD, SCGB2A1, SCN5A, SCRN1, SDC1, SDC2, SDC4, SDCCAG8, SDF4, SDS, SEA, SEC14L2, SELE, SELENOF,
SELENOP, SELL, SELP, SEMA3F, SEMA6A, SENP1, SERPINA13P, SERPINB3, SERPINB5, SERPINB6, SERPINE1, SERPINF1, SERTAD1, SESN2, SETD1A, SETD2, SF3B1, SFN, SFPQ, SFRP1, SGCG, SGK1, SGO1, SGSM3, SH3PXD2B,
SHH, SHMT1, SI, SIAH1, SIGIRR, SIK2, SIM2, SIRT1, SIRT2, SIRT3, SIRT6, SIVA1, SKP2, SLC10A2, SLC12A5, SLC12A9, SLC14A2, SLC22A3, SLC25A20, SLC25A37, SLC26A2, SLC26A3, SLC2A1, SLC2A14, SLC2A2,
SLC2A3, SLC2A4, SLC35A2, SLC4A2, SLC52A1, SLC52A2, SLC5A5, SLC5A8, SLC7A1, SLC9A4, SLCO1B1, SLCO1B3, SLCO6A1, SLFN12, SLPI, SLU7, SMAD2, SMAD3, SMAD4, SMAD7, SMARCA1, SMARCA4, SMC3, SMG1, SMO,
SMOC2, SMPD1, SMPD2, SMR3B, SMUG1, SNAI1, SNAI2, SND1, SNED1, SNRK, SNX1, SNX9, SOAT1, SOCS1, SOCS3, SOD2, SORBS1, SOSTDC1, SOX12, SOX17, SOX2, SOX4, SOX9, SP1, SP4,
SPAG9, SPARC, SPARCL1, SPDEF, SPHK1, SPHK2, SPINK1, SPINT1, SPN, SPON2, SPP1, SPRY1, SPRY2, SPTAN1, SPTBN1, SPZ1, SQSTM1, SRC, SRPRB, SRRM2, SRSF10, SRSF3, SRSF5, SRSF6, SST,
ST13, ST14, ST3GAL4, ST6GAL1, ST7, STAT1, STAT2, STAT3, STAT5A, STAT6, STC1, STIM2, STK11, STK3, STK31, STRA6, STS, SUCLA2, SULT1A1, SULT1E1, SUPT5H, SUZ12, SYBU, SYK, SYNCRIP,
TACSTD2, TAFAZZIN, TAGLN, TAP1, TAT, TBC1D9, TBP, TBPL1, TBX18, TBX3, TBX5, TCERG1L, TCF4, TCF7, TCF7L2, TCFL5, TCHP, TCIM, TDG, TDRD6, TEK, TEKT5, TENM1, TENM3, TERF2,
TERF2IP, TERT, TET1, TFAP2A, TFF1, TFF2, TFF3, TFPI, TFPI2, TFRC, TGFA, TGFB1, TGFB2, TGFB3, TGFBI, TGFBR1, TGFBR2, TGFBR3, TGM2, THAP11, THBS1, THBS2, THY1, TIA1, TIAL1,
TIAM1, TICAM2, TIMM8A, TIMP1, TIMP2, TIMP3, TIPARP, TLE6, TLR2, TLR3, TLR4, TLR5, TLR9, TM7SF2, TMED2, TMED7, TMED7-TICAM2, TMEFF2, TMEM69, TMEM8B, TMPRSS4, TMSB15B, TMSB4X, TNC, TNF,
TNFAIP8, TNFRSF10A, TNFRSF10B, TNFRSF10C, TNFRSF10D, TNFRSF1A, TNFRSF1B, TNFRSF25, TNFRSF6B, TNFRSF9, TNFSF10, TNFSF12, TNFSF12-TNFSF13, TNFSF14, TNFSF9, TNKS, TNS4, TOP1, TOP1MT, TOP2A, TP53, TP53COR1, TP53INP1, TP63, TP73,
TPBG, TPM2, TPM3, TPMT, TPPP, TPT1, TPX2, TRA2B, TRAF1, TRAF2, TRAF6, TRAP1, TRAPPC9, TRBV20OR9-2, TRIM15, TRIM21, TRP-AGG2-5, TRPC1, TRPV6, TSACC, TSC1, TSPAN8, TTYH2, TUBA1B, TUSC7,
TWIST1, TWSG1, TXN, TXNRD1, TYK2, TYMP, TYMS, TYR, TYRP1, UBA52, UBD, UBE2C, UBE2I, UBXN11, UBXN2A, UCN, UCP1, UCP2, UGCG, UGT1A, UGT1A1, UGT1A6, UGT1A7, UGT1A9, UGT2B17,
UHRF1, ULBP1, ULBP2, ULK1, UNC5C, UNG, UPRT, UQCRFS1, USE1, USF1, USH1C, USP14, USP22, USP4, USP46, USP7, UTS2, UTS2R, UVRAG, VANGL1, VASH1, VCAM1, VDR, VEGFA, VEGFB,
VEGFC, VEGFD, VHL, VIM, VIP, VIPR1, VPS11, VTA1, VWF, WAS, WASF3, WDR20, WDTC1, WEE1, WHRN, WIF1, WLS, WNT1, WNT11, WNT3, WNT3A, WNT5A, WT1, WWOX, WWTR1,
XAF1, XDH, XIAP, XIST, XPC, XPO1, XPR1, XRCC1, XRCC2, XRCC3, XRCC5, XRCC6, XRCC6P5, XRS, YAP1, YBX1, YES1, YPEL3, YTHDC2, YWHAZ, YY1, YY1AP1, ZBTB10, ZBTB17, ZBTB7A,
ZBTB7C, ZC3H12D, ZEB1, ZEB2, ZFP36, ZHX2, ZIC1, ZKSCAN3, ZMAT3, ZNF143, ZNF217, ZNF277, ZNF331, ZNF410, ZNRD2
